GO term: protein catabolic process
Species: Macaca mulatta
Database: Gene Ontology annotations
Description: The chemical reactions and pathways resulting in the breakdown of a protein by the destruction of the native, active configuration, with or without the hydrolysis of peptide bonds.
Identifier: GO:0030163
Synonyms: cellular protein breakdown; cellular protein catabolic process; cellular protein catabolism; cellular protein degradation; protein breakdown; protein catabolism
Parent terms: is a macromolecule catabolic process; is a protein metabolic process
Child terms with annotated genes: protein quality control for misfolded or incompletely synthesized proteins (27); glycoprotein catabolic process (37); protein catabolic process in the vacuole (12); epidermal growth factor catabolic process (1); proteasomal protein catabolic process (429); modification-dependent protein catabolic process (565); low-density lipoprotein particle receptor catabolic process (1); mitochondrial protein catabolic process (5); lipoprotein catabolic process (2); chaperone-mediated autophagy (3); protein catabolic process at synapse (4); insulin catabolic process (4)
Aspect: biological process
Further genes annotated only to more specific terms: 649
Evidence codes: IBA biological aspect of ancestor; IEA electronic annotation

Genes annotated directly (3):
- CTSL (cathepsin L): involved in, IBA; IEA
- PSMB1 (proteasome 20S subunit beta 1): involved in, IBA; IEA
- RNF123 (ring finger protein 123): involved in, IBA; IEA

Genes annotated directly: involved in, IEA (60):
ADAMTS12, ADAMTS7, AFG3L2, CAPN2, CAPN3, CASP3, CASP8, CBLC, CHEK2, CLPP, CUL3, DENND3, ENC1, FAP, GBA1, GZMA, GZMB, HTRA2, IDE, KLHL2, KLHL25, LOC699631, LONP1, LONP2, LRSAM1,
MAGEC2, MALT1, MDM2, MMP14, MMP3, NOTCH1, NPLOC4, NQO1, PRKN, PSMA1, PSMA2, PSMA3, PSMA4, PSMA5, PSMA6, PSMA7, PSMA8, PSMB10, PSMB11, PSMB2, PSMB4, PSMB5, PSMB6, PSMB7, PSMB8,
PSMB9, RNF5, SIAH1, SLC6A7, SQSTM1, STUB1, TRIM24, UBR1, UBR2, UTP25

Genes annotated directly: involved in, IEA; IBA (4):
- CTSB (cathepsin B)
- CTSS (cathepsin S)
- LGMN (legumain)
- PSMB3 (proteasome 20S subunit beta 3)

Genes annotated directly: involved in, IBA (17):
CTSC, A0A1D5R1S8, CTSF, PITRM1, CTSK, UCHL1, DPP7, RSPRY1, CTSW, ACR, CTSO, CTSZ, CTSH, CTSV, CLPX, UCHL3, PGPEP1
